PD179787
Homo sapiens, Probes & Drugs

Targets (4):
- ADORA2A (adenosine A2a receptor): cellular pActivity 6.05
- ADORA3 (adenosine A3 receptor): cellular pActivity 6.96
- ADORA1 (adenosine A1 receptor): cellular pActivity 6.46
- ADORA2B (adenosine A2b receptor): cellular pActivity 5.73
